Organism: Homo sapiens
Source: DSigDB
Evidence: ChEMBL activity

Targets (1):
- ALDH1A1 (aldehyde dehydrogenase 1 family member A1): Potency 3162.3 nM

Compound: benzaldehyde
